GO term: response to interleukin-17
Species: Macaca mulatta
Database: Gene Ontology annotations
Description: Any process that results in a change in state or activity of a cell or an organism (in terms of movement, secretion, enzyme production, gene expression, etc.) as a result of an interleukin-17 stimulus.
Identifier: GO:0097396
Synonyms: response to IL-17
Parent terms: is a response to cytokine
Child terms with annotated genes: cellular response to interleukin-17 (20)
Aspect: biological process
Evidence codes: IEA electronic annotation

Genes annotated directly (1):
- SHANK3 (SH3 and multiple ankyrin repeat domains 3): involved in, IEA

Further genes annotated to more specific terms (20):
- IL17RE (interleukin 17 receptor E)
- IL17RD (interleukin 17 receptor D)
- A0A5F8AIA5
- CXCL10 (C-X-C motif chemokine ligand 10)
- IL17RC (interleukin 17 receptor C)
- TRAF5 (TNF receptor associated factor 5)
- IL17F (interleukin 17F)
- IL17REL (interleukin 17 receptor E like)
- IL17RB (interleukin 17 receptor B)
- NFKB1 (nuclear factor kappa B subunit 1)
- IL17RA (interleukin 17 receptor A)
- USP25 (ubiquitin specific peptidase 25)
- TRAF2 (TNF receptor associated factor 2)
- IKBKE (inhibitor of nuclear factor kappa B kinase subunit epsilon)
- NXPE3 (neurexophilin and PC-esterase domain family member 3)
- IL17A (interleukin 17A)
- TRAF3IP2 (TRAF3 interacting protein 2)
- NOTCH1 (notch receptor 1)
- TRAF6 (TNF receptor associated factor 6)
- SOCS3 (suppressor of cytokine signaling 3)
